# MYCN (MYCN proto-oncogene, bHLH transcription factor)

Organism: Homo sapiens
Source: ChEA3 tissue library, lung
Content: genes co-expressed with the factor in samples of this tissue

Co-expressed genes (300):
DDX1, MYB, NEB, NBAS, TMPRSS3, CHRNB2, CUX2, SRL, FOXN4, SHISA7, DPYSL3, POU2F3, AVIL, NMNAT2, SKOR1, SYT6, RIMBP2, RSPO4, DAZ2, KIF1A, IL17RB, TMEM229A, HCN3, PPM1E, RP11-844P9.2,
ASCL2, MNX1, GPR12, CRHR2, OR7E99P, HOXC4, PTPRT, NMU, ACTL6B, CERS6, ATF5, RP4-604G5.3, SOHLH1, UBE2QL1, CACNA1B, NGB, PDX1, BMX, MAP7D2, CHRM4, RP11-350D17.3, VENTXP5, RP11-640N20.6, NKAIN1, TAFA3,
RIMS3, RP11-958N24.2, TLX1, RP11-83M16.4, IRAG2, HMX3, SCRT1, WASF1, SELENOV, RAB39A, REC8, PSD2, RP11-555K2.2, LRRC14B, BRSK2, IL13RA1, CELF3, DSCAML1, DAZ4, GDAP1L1, HES6, KDM4A, TP73, RCBTB1, BMP7,
RASD2, POU2AF2, PEX5L, DGKZ, KCNH4, NRXN2, ESPN, ARHGAP32, DAZ1, CDKN1C, HPCA, AC008069.2, CLRN3, IGSF9, RP11-46I8.4, GRIK5, ATP2B3, LHFPL4, SEMA6C, GLB1L2, RP11-834C11.12, HMX2, HOXA10, MAZ, SMG7,
GNAT1, RP11-763B22.7, EN2, TENM4, VWA5B2, PDZRN3, ACTG1P22, NXPH4, HOXD10, ANKRD13B, SOWAHA, BSN, YBX1, ARHGAP33, MAPK8IP2, MGAM2, AZGP1P1, NCAPD3, ART5, HOXD3, C2CD4C, CELSR3, TUB, PRRT4, VPS26B,
ADAM22, SLC35F4, KRT40, CLSTN2, XKR7, KLHL14, TMEM179, TAS1R1, SCGB1D2, ATP1A1, GAL3ST3, GDI1, P2RX2, CHN2, PSIP1, TMEM178B, IGSF9B, JPH3, UBE2SP2, MLXIP, ALKAL1, ELOVL2, CYP4F32P, KIF5A, SCML2,
KCNQ4, SYN1, RBM38, BX842568.2, GLS2, USP28, EFNA3, FEV, GAB2, SNX18P8, MAST2, MCM2, ATP1A3, ACVR1B, TSHZ1, TFDP1, YBX2, CNTFR, SYP, PCDH8, AMER2, LINGO1, ADGRL1, NT5DC2, PLEKHG5,
CDK5R2, HMGB1P1, CDX2, TMEM121B, RP11-71B7.1, GPHRB, INSM1, WNK2, PDZD4, ELFN2, ZBTB44, RP11-271K11.1, CKB, SRRM3, PODXL2, KLHDC7A, AC018641.7, HOXA9, TPR, KBTBD6, PLA2G4A, PTPN18, MEX3A, SV2A, CCDC92B,
TATDN2P3, MCM7, CELSR2, KMT2A, KCNH2, NFRKB, DRD2, RPS2P46, SCAMP5, ANP32E, HOXD11, CRYM, NEFH, SEPTIN3, CARMIL3, HOXC6, FAT3, SLIT1, CLPSL2, TRAPPC13P1, PIDD1, OVOL2, SLC37A4, CRMP1, HNRNPA3,
DLGAP3, HNRNPUL2, ELAVL2, FAM222A, RAB11FIP4, GPRIN1, VANGL2, NCAM1, FOXRED1, SLC7A1, TIPRL, DPYSL5, HSPD1P18, KIF5C, H1-0, NUS1P2, NLGN4X, BEX1, HOXC12, RTN3, HDGF, CPSF7, UNC79, POLE, TOR3A,
RP11-345F18.1, NAP1L4, FAM3B, DGKI, B4GALNT4, DLG2, GNRHR2P1, PELI2, KCNC1, SNRNP200, SDHAP2, DNM1P50, BRSK1, GRIK4, PDCL2, ACBD6, SEZ6, PYGO2, IPO5, TMEM198, STMN3, HOXD9, STXBP5L, NASP, TUBGCP3,
CKMT1B, KIT, SP7, ZBTB12, NRTN, CHD5, HMGN2, ZNF664, RIMS4, CRACD, CCDC177, HOXD13, LOC102724560, MEGF11, NEURL1B, TLCD3B, FAM78B, LZTS1, CBFA2T3, EZH2, DDX11, CHD4, RUNDC3A, BCOR, POU3F2
